Transcription factor: PROP1 (PROP paired-like homeobox 1)
Species: Homo sapiens
Database: ChEA3 tissue library, innate immunity
Content: genes co-expressed with the factor in samples of this tissue

Co-expressed genes (300):
OR51A9P, AP000403.3, OR5H1, FTLP13, CTD-2526L21.3, AC138472.4, RBMY2QP, RBMY2YP, RBMY2KP, SLC9B1P2, RP11-1217F2.21, RBMY1HP, PHKG1P2, OR56A7P, OR51A3P, AL591704.9, OR10K1, USP9YP25, HMGCS2, RFPL4AP7, RP5-1193P9.2, KRTAP12-1, SLC25A1P4, RP11-304C16.2, RP11-315O8.1,
PHKBP2, RP11-614F17.1, RBBP8NL, RP11-459D22.1, CTAGE13P, MED15P6, IL6RP1, MOB1AP1, RP11-344A7.1, RP11-468N14.4, AMMECR1LP1, RP11-304C16.3, AC136612.1, SEPTIN10P1, MRPL45P1, AC005033.6, SLC22A7, POU5F1P7, TRIAP1P1, CRISP1, IGKV3-25, OR14I1, OR4F15, XXYAC-YR12DB5.1, CT47A11,
AC133551.1, TP53TG3F, IGHVIII-47-1, RPSAP35, RP11-356O22.4, PNPLA4P1, RP11-652G5.1, RP11-654F3.1, MARK2P5, OFD1P9Y, CHRNB3, COX7A2P2, RP11-513O17.1, FAM90A28P, CTD-2230M5.1, RP11-359P18.6, GIMD1, KRTAP29-1, RP11-698E18.1, CYCTP, RP11-1072N2.4, RP11-321E2.12, NDUFA12P1, RP1-81D8.5, OR1AA1P,
RP11-485B17.9, AC092642.1, RP11-480G7.3, OR52E3P, RP11-401F2.2, KMT5AP1, CHRM1, TSPY14P, RP11-355K23B.1, FTH1P6, RP11-626K17.5, HNRNPA1P69, RP11-12L8.2, C2orf69P2, RBMY2OP, FEZF1, RP11-361A23.2, LRRC34P1, RP11-465I4.3, RP11-53M11.5, RP11-1217F2.9, IGHV1OR21-1, OR4N2, SPMIP7, RP11-815J4.5,
RP11-536C10.14, MTND2P4, RP11-567B20.2, RP11-374I15.1, TPSG1, DDX43P2, CTC-559E9.9, MTCO3P24, MTND1P22, MTND2P30, AC000374.1, RP11-69I13.1, RP11-163O19.3, RP11-1O7.1, ADH1A, MTCO2P19, NF1P10, LDHBP3, CFHR5, RP11-87O11.1, KRTAP12-3, FEM1AP3, CTC-499B15.1, AC002542.2, ZNF619P1,
RP11-165D20.1, RP11-738O11.13, AP000563.2, OPN1MW3, RP11-459D20.1, RP11-68D16.1, SHISA6, RP11-640I15.2, AC092580.1, AC005008.3, HIGD1AP8, RP11-52B19.8, RP11-252O18.3, IL20RA, OR4T1P, ZYG11AP1, OR4C11, CTB-118P15.3, GC, FABP5P13, RP11-483E23.3, GPATCH11P1, SLC35G3, RP4-808O4.2, LRRC37A14P,
PSMC1P13, CDIPTOSP, CTB-60B18.15, SLC25A1P2, MBD3L5, OR5G4P, OR5J2, DUXAP11, CGB2, YTHDF1P1, OR1E3, YPEL5P3, RP11-339A11.1, OR7E83P, AGGF1P9, OR7E104P, CA7, CTD-2119L1.1, GS1-164F24.1, RBMX2P5, OR2U1P, AP000567.27, RP3-323B6.1, OR2T7, RP11-1180F24.1,
TRIML1, HMGB1P47, OR4K12P, OR13C7, RP11-571I18.2, MAP1LC3P, AF277315.19, ANKRD30A, RPL23AP39, XKRYP6, RP13-379L11.3, SNAI1P1, GARS1P1, OTOR, AC079355.1, RP11-180I4.1, MTND3P1, VHLL, INTS6P1, RP11-32D4.1, RP4-785J1.1, CTD-2526A2.6, RP11-403N16.5, OR2A15P, RP11-146F11.2,
MAPKAPK5P1, RP11-118H4.3, SAGE2P, FAM90A15, LIPK, LA16C-2F2.5, TERF1P1, OR4A2P, OR7E10P, RPL36AP35, RP11-44I10.5, OR2A25, UBQLN3, OR10J6P, RP11-350E12.6, RPL21P50, RP11-1217F2.17, TSPY8, AC006335.6, USP9YP27, RP11-715F10.6, MTND2P31, U66059.29, IFNL4, CTD-2014N11.3,
UBTFL10, RPL5P25, BPIFB5P, OR4D2, GMFBP1, UBE2V1P4, TAS2R41, CTD-2014N11.1, SLC6A10P, AC078974.2, TARS2P1, CTBP2P1, TPRX1P1, OR7E24, SLC29A4P2, MTATP6P25, RP11-452D12.1, RP11-723C11.2, RP11-521F1.1, BCLAF1P2, OR56B4, RP4-799G3.1, RP11-402P6.2, OR2A5, MTND5P29,
AC013262.1, FAM197Y9, OFD1P6Y, PIEZO1P2, KRT82, TTR, USP17L11, VN1R25P, ATP6V0A4, LUZP4P1, OR9I2P, RP11-182N22.7, CCK, OR10AD1, TFAMP1, IGKV2OR2-7, IGKV2OR2-7D, RP5-1114G22.1, CEACAMP11, BP-2171C21.2, AC015977.5, OR4C1P, RP11-291C6.1, AC073987.2, MTND5P21,
CROCCP1, CTA-246H3.8, DHFRP2, RP11-466J24.1, PARP1P2, RP11-379I19.2, TSPY20P, TCEA1P1, AMYP1, USP17L5, PIP5K1P1, RP11-342F21.1, USP17L27, USP17L28, USP17L29, USP17L30, DHRS7C, GS1-388B5.4, XKRYP3, RP11-107C10.1, TDGP1, RP11-439M15.1, OR5M4P, RPS17P11, OR4K7P
